# negative regulation of endoplasmic reticulum stress-induced intrinsic apoptotic signaling pathway

Organism: Danio rerio
Source: Gene Ontology annotations
Aspect: biological process
Evidence codes: IBA biological aspect of ancestor; IEA electronic annotation

Any process that stops, prevents or reduces the frequency, rate or extent of an endoplasmic reticulum stress-induced intrinsic apoptotic signaling pathway.

Genes annotated directly (2):
- syvn1 (synovial apoptosis inhibitor 1, synoviolin): involved in, IEA
- herpud1 (homocysteine inducible ER protein with ubiquitin like domain 1): involved in, IBA

Identifier: GO:1902236
Synonyms: down regulation of apoptosis in response to ER stress; down regulation of apoptosis triggered by ER stress; down regulation of endoplasmic reticulum stress-induced apoptosis; down regulation of ER stress-induced apoptosis; down regulation of intrinsic apoptotic signaling pathway in response to endoplasmic reticulum stress; down regulation of intrinsic apoptotic signaling pathway induced by endoplasmic reticulum stress
Parent terms: is a regulation of endoplasmic reticulum stress-induced intrinsic apoptotic signaling pathway; is a negative regulation of response to endoplasmic reticulum stress; is a negative regulation of intrinsic apoptotic signaling pathway
Regulates: negatively regulates intrinsic apoptotic signaling pathway in response to endoplasmic reticulum stress
